Curated Gene Ontology annotations of one organism
Evidence codes: EXP inferred from experiment

extracellular region (cellular component, GO:0005576)
- P0DX46 (Agelaiatoxin-8): located in, EXP PMID:28621878

Organism: Agelaia vicina
